Organism: Mus musculus
Source: TISSUES (Jensen lab), knowledge channel; confidence from 1 to 5
Aspect: BrendaTissueOBO

Genes annotated directly: confidence 4, UniProtKB-RC (8):
- Slc9b2 (solute carrier family 9, subfamily B (NHA2, cation proton antiporter 2), member 2)
- Tafa4 (TAFA chemokine like family member 4)
- Zfand1 (zinc finger, AN1-type domain 1)
- Abhd18 (abhydrolase domain containing 18)
- Atp6v0d2 (ATPase, H+ transporting, lysosomal V0 subunit D2)
- Adgrf4 (adhesion G protein-coupled receptor F4)
- Zcchc10 (zinc finger, CCHC domain containing 10)
- Otulin (OTU deubiquitinase with linear linkage specificity)

Term: molaris
A tooth with a rounded or flattened surface adapted for grinding; specifically: one of the cheek teeth in mammals behind the incisors and canines.
Identifier: BTO:0001759
Parent terms: is a tooth
